Organism: Homo sapiens
Source: Enrichr library Rummagene signatures
Set type: gene sets mined from supplementary tables of open-access papers
Resource: https://rummagene.com/

Labelled up (519):
SLC3A1, CMA1, ARHGAP44, CXCL1, LRRC8C, CDH11, OR10G8, SLC35D1, OSM, PCSK5, CD8A, NRN1, MAP3K7CL, LRP1, NR5A2, ADTRP, PJVK, CLEC11A, RFPL3, ZCCHC7, DNAAF11, MAGEA9, MYPN, SLC10A1, NKD1,
S1PR3, SLC16A1, NUDT7, SLCO2A1, RFPL4A, DEFB103A, PLCB4, MROH1, INHBA, TMEM121B, ZMAT1, GRIA3, CNTNAP3, SALL4, DNAJB2, DOCK2, NTN4, SVEP1, COL15A1, MMP1, ANKRD1, CCL3L1, SLITRK4, MS4A4A, XK,
DIRAS1, ADGRG2, TMEM236, TRPM2, OR9G4, RFPL2, NCF4, PTPRB, SLC26A7, EPB41L4A, CPA4, FCMR, BRPF3, MGAT4A, MAGEA12, CXADR, SYT16, KCNJ12, NECTIN1, MAGEA6, OR10G4, CRNN, ALPL, EDA, GCG,
SOFU1, TMEM217, AKAP12, FHL2, MTR, JAG2, CLYBL, ADAMTS6, SLC9B1, AQP9, SCN4B, ASGR2, SLC35F5, PTPRR, ATP2A1, FLI1, HSPA1A, MAGEA10, NIPAL3, ARHGAP25, MATN3, ACE2, SYT1, TPR, RUBCN,
APBA1, SERPINB8, EOMES, CNTNAP3C, HS3ST3B1, RPRD1A, SCT, ASB2, FBN2, SZT2, ADGRG4, MAST4, TPPP, IL6ST, GUCY1B1, KRT81, GHRL, PLA2G4A, GLP2R, DEFB103B, ELAPOR2, SMAD9, CCDC3, PHF20L1, MISP,
ARMH4, GFOD1, CD33, LRRIQ4, MPZL3, TAGLN, LACC1, RPS20, FAM25G, AREG, COBLL1, ATMIN, FRMD3, FAM174B, CAMSAP3, TNS1, LRRC2, ISM1, PLCZ1, ADPRH, FBXO15, LYPD1, LSR, SERPINB7, HSPB8,
SPOCD1, ZNF521, TREM1, TGM2, USP42, HSPA5, CES1, MAFB, TRIOBP, ANO2, VAX1, CYP2J2, SLC4A4, BBS5, MAOA, PEX11G, NPL, ATF5, CATSPERZ, CTSC, BMPER, OR10G9, ARID3A, TMEM266, NTRK3,
ADGRF5, FAM110B, MVB12B, GKN1, RNF152, CD22, GRPR, VAV1, FOXA1, CD24, POFUT1, EFR3B, ACTG2, RBPMS, KHDRBS3, KRT7, CYP1A1, SEPSECS, CABP4, KRTAP4-3, NFATC2, NCF1B, CSF2RB, CDK20, PPFIA2,
DQX1, GAREM1, HDAC9, SLC44A3, CXCL2, PROM2, AKAP4, INSYN2B, SGCA, GPR143, WWOX, HCN4, RFPL1, CHADL, ZKSCAN7, LARGE1, CBLB, DYNC2LI1, RANBP2, NLRP10, NKX2-8, ADGRE5, UTS2B, TNFAIP3, RLN2,
GFRA1, LAMA1, ZNF365, MAGEA2, FRY, KIF2B, MB21D2, SRMS, PDZD2, TMCO2, IGF2, SLC30A2, STPG4, OVOL2, SUN3, DYNLRB2, PTGFR, H2AB1, DCLRE1C, DAW1, RGS18, KBTBD11, AQP3, FRAS1, CEBPE,
STYK1, PTCD2, GCNT4, BEST1, SACK1A, GGACT, CNTNAP3B, PRSS12, KCNQ5, RLN1, PGBD5, MRAS, SDR42E1, ERN1, PRR5, BEST3, ANKRD63, CELF2, MAGEA11, KRTAP4-5, PTPRS, KIRREL3, IQCH, AOPEP, SEMA7A,
CCNB3, CTSV, RPS6KA6, MAP7D3, SAMD5, NCF1, RND3, FBXL7, MYO5B, KLHL31, NANOS2, SOX30, AFP, NOXO1, DYNC1I1, CCL3, TMEM182, TRIM36, ZNF852, MEGF10, HSD17B2, CD274, CHMP4C, TSPAN12, ID3,
RETREG1, MAGIX, LGALSL, PDE4DIP, NR3C2, ACP1, LPAR1, KRTAP3-1, TEX101, DCLK1, FAM25A, CA13, KCNA6, TMEM217B, DOK7, PLCXD1, RPS6KA2, PTGER2, MS4A4E, KCNJ18, DDAH1, SLC14A1, CCL27, RERGL, SYNE1,
FAM25C, KCNS3, ID2, NR4A3, PLCXD2, HK2, CTSL, TOX, INSC, GLIS1, EMCN, MGAM, A1CF, SERPINA9, GRIP1, NCF1C, PGM5, HOXD1, DIP2C, ARFGEF3, KIF21A, TGFBI, FERMT1, GPSM1, TERT,
FSTL3, MDFI, LSM3, KCNQ3, GJB3, STK31, STAT4, KRTAP4-11, CCL2, MAGEA4, PRM1, PDZD4, ST3GAL1, MAGEA1, FEZ2, TMEM40, SIGLEC6, ALOXE3, PHEX, FGF1, MMP3, LRRC3, CADM1, LIG4, DNAJB9,
H2AB2, TARS3, NUDT14, SLC16A2, ACVR1C, KRT83, TMEM59L, WNT7B, MAGEA2B, ZFP28, S100G, RETN, PTGS2, SLIT3, IL38, MFAP3L, ANXA10, TRAF4, SYPL2, RSPH14, VCAN, COL12A1, SCG5, RNF125, CXCL3,
SMPD3, ALAS2, PKDREJ, NOCT, GARNL3, CDH15, CPT1A, SPINK1, PRKCH, EPHA4, HMGN5, RASEF, LY6K, H2AB3, ST6GALNAC5, MAGEA3, RPL37, CCL3L3, F7, TTPA, OAZ3, CFAP299, FGD4, KLHL41, PHLDB2,
RTP3, HDC, TMEM45A, SBSN, ENTREP1, RXRG, SIRT5, RENBP, ADGRE2, SERPINI1, ABCB5, ANKRD26, IGFBP3, PRODH, HEMGN, ESM1, XDH, CROCC, RFPL4AL1, GRP, IGFN1, CYFIP2, MAGEA8, RASGRP1, PPP1R14C,
MPP4, B3GALT2, EFNB1, RGS16, RERG, CD28, TCHH, HS1BP3, CGNL1, CLTRN, ANGPTL2, PHGR1, MUC2, HTR1D, RGMB, EFNA5, IL24, AEBP1, FIGNL2, MAGEA9B, BANK1, MOB3B, ADGRL2, FA2H, FBP1,
MITF, MMP23B, PLA2G2D, BNC1, TRPM3, SPAG16, DNER, OGDHL, SPOCK1, FGF5, SYBU, KCNAB3, RASGRF1, COL4A6, HENMT1, OLAH, DMKN, GREB1L, PPEF1, FBLN5, ST6GALNAC3, OR2F2, TNC, PLCB2, MYH1,
CRACDL, CCL18, ADAM19, VSTM2L, CES1P1, WNT10A, GAL, DMBT1, BLZF1, CHAC1, DIO2, LHX9, PID1, SH3BGRL2, PLPP4, RNF223, MAEL, TRPC4, FGGY

Gene list: PMC10352603-CTM2-13-e1335-s004.xlsx-Gene UP-GSE100824
Study: PMC10352603, GSE100824
